Protriptyline hydrochloride
Homo sapiens, DSigDB

Evidence: approved drug, PubChem bioassay activity

Targets (10):
- DRD2 (dopamine receptor D2)
- DRD3 (dopamine receptor D3)
- DRD1 (dopamine receptor D1)
- CHRM5 (cholinergic receptor muscarinic 5)
- SLC6A2 (solute carrier family 6 member 2)
- TDP1 (tyrosyl-DNA phosphodiesterase 1): Potency 11.3743 uM; Potency 23.1093 uM
- CHRM4 (cholinergic receptor muscarinic 4)
- SLC6A4 (solute carrier family 6 member 4)
- IDH1 (isocitrate dehydrogenase (NADP(+)) 1): Potency 18.3564 uM
- CHRM1 (cholinergic receptor muscarinic 1)
